Organism: Homo sapiens
Source: TFLink, small- and large-scale evidence (part 4 of 4)

Targets, continued:
BICD2, IL17RE, STARD9, ALDH1A1, CHRD, SLC39A2, SLC25A32, LAMP2, ACSL5, RAB26, SPAG7, PLEKHG4B, MAFA, SOX10, ARL10, SLC26A8, GALNT5, CNTLN, CSPG5, PARVB, SLC10A3, FMNL2, GUCY1B1, ZDHHC18, C2orf78,
AK7, SPTSSB, BLOC1S3, SARM1, TGFB1, SLC66A1, TEKT3, EXOC4, DRAM2, TCAIM, DBI, XPO1, MAN1A1, PABPC4L, MTMR12, NRBP1, SHBG, RBM15, OSMR, IFT88, ADAMTS17, FDPS, LMLN, UBR7, CYP2S1,
UNC13B, PCSK5, CCDC142, SFXN3, ZNF311, KLF11, ALDH1L1, MAX, MLLT11, SLC36A4, JMJD8, TNRC6C, ATG2B, S100A13, RASD2, P3H4, TPM4, ZNF121, FBL, PPP1R1B, APCDD1, TNFSF11, METTL2B, GUSB, STX1B,
C14orf39, SULT1C2, KDM7A, NUB1, PIGW, ANKRD40, FAT4, HSPB6, ZNF302, PDIA6, TSLIG3B, DSCAML1, MAZ, PABPN1, SMIM10L2B, PFKP, THBS4, TRIP4, GATA3, JTB, UQCC5, NKAIN2, MAGI3, FAM220A, CASP9,
PITPNB, TUT7, MFSD8, GTPBP4, INAFM2, RPL8, NDUFAF5, C2orf15, PROX1, ROBO3, IL15, CMTM8, SPOCK3, OTULIN, TECPR1, H2AC12, ECH1, TMEM234, CHAC2, CFL2, WAC, TMEM86A, USP8, HLF, ZNF599,
CCDC22, ZNRF3, SLC27A3, CA13, WRAP53, KMT2B, DDX41, MAP2K3, ZACN, CHI3L2, CLEC2D, SLC2A6, TULP4, C2CD5, NRXN1, SIGIRR, MSL2, DNAJB9, CNOT8, CXCL1, LHFPL1, EPHA1, DCTN6, DDX17, ARMCX6,
AK8, SGIP1, LTA4H, MIER2, AP4B1, TAF10, NHEJ1, OXGR1, HACD2, FSD1, COMMD1, ARMH1, ALKBH6, MAP3K2, COPZ1, CLIC1, IRAK1BP1, SLC25A42, MYBPC1, RAD50, MBLAC2, MCHR1, BRINP2, BRF2, SEC22B,
TMEM273, GBP3, TSTD1, ATP11C, UACA, ALAS1, CD151, TMEM239, LMO7, THEMIS2, CAD, ACTMAP, GFER, MITD1, TMEM165, TANGO6, FOXB2, ADGRE3, BAG6, SEMA3D, GMPPA, ZNF221, UPF2, TM6SF2, GLT8D1,
SF3B6, PLP2, ZHX1-C8orf76, KLF10, RANBP6, BATF2, MBOAT7, BAG3, FLT3LG, RIDA, TG, FLCN, KCNH8, HSPA14, CCT5, UBAP2L, ACOXL, TMEM102, ZNF211, IFI35, NKRF, ZFAT, SH3PXD2A, POFUT4, RNF149,
MTFMT, PDGFA, ZNF688, SH3BP4, SP140, MPDZ, SLN, PIK3R3, GAP43, DIRAS1, ATP6V1C2, ZNF707, CWF19L1, KIAA1586, PPP2R5D, LRRC3C, GPR37, SLC7A7, CORO2A, PSD4, ABCA2, RASSF6, TRIM4, EPHB1, PPP1R12A,
FAM50A, KCNJ10, KCNK10, KRT20, NUBPL, THBS2, PDE9A, COA3, C1orf174, LRRC37A3, FBLIM1, OSTC, PCNA, UBA52, SIX5, PCDHGA1, SOX15, GDF11, HOXB6, FOLR1, API5, SHC2, NR6A1, SLC41A2, CISD1,
RAB3B, MPV17, QTMAN, VSIG10, RELA, MMAB, SLC45A4, HNRNPA1, ERO1B, LBR, SEPTIN8, SLC35G1, HSPB2-C11orf52, ZDHHC9, SLC25A40, LRRC40, RETREG1, KIAA0930, TMEM59, EIPR1, SCO1, VXN, CITED2, MAP3K3, ZNF182,
IFI27L2, C6orf58, SYP, ATP8B1, ERFE, MED17, GBA1, GAL3ST3, SKIC2, NCOA3, POTEF, PYGO1, DNAJA1, GSTM2, EEF1B2, VPS33A, TCTN3, PCYT1A, VGLL2, KCNS3, SPATA17, USP6NL, MTARC2, HMX3, ZNF134,
THAP9, MSRB1, TADA3, CBLL1, TOP2A, TMEM161A, DTNBP1, GOLGA2, CD9, VPS9D1, EIF4EBP2, CPO, TRPC3, ATP10A, ZFR, CYP27C1, ZNF92, CCDC102A, FPR2, DAB2IP, GABARAPL2, MAD2L2, NUTF2, PCTP, RAPGEF3,
FCMR, ARHGDIG, NEUROG3, GNAS, SULT1A1, ADRA1B, SRP72, PERCC1, DLGAP4, DUSP28, PAX5, CD248, ACTR8, PTCD2, ZNF598, PLLP, MYL11, SULF1, GPS2, CD200, CASP6, UMPS, TATDN2, POPDC1, CNOT12,
FEM1C, CARS1, ZNF560, CTXN2, PRDM11, GLUL, ALG8, NIPSNAP3A, DPH6, PHF10, VAPA, PTGER1, EPB41L4A, PSMB10, ANKRD49, CORO1C, ART3, LRRC27, ANKS6, PDHB, CCNQ, NDUFA8, ZNF652, GCC1, ZNF354C,
PEX10, RBM28, PHLDA1, KIF5B, CEACAM5, RPL18A, SPATA2, NR4A2, HDGFL3, GMCL1, SPAG1, TPMT, RIOX1, ARAP1, PAK5, ZNF607, CCM2, CST7, DHX40, RNF121, CCDC57, COQ7, KPNA2, DMRTA1, SYNGR3,
MICOS13, TRANK1, SLC38A1, SRSF3, CFLAR, SNAP23, DDX18, RAB9A, KIRREL1, CCDC13, ERVMER34-1, PPIL6, TCF7, ZNF485, GIT2, GTSE1, CASQ1, HDAC4, RALY, FSAF1, WDR83, SORBS1, PDCD2, BHLHA9, ASPSCR1,
RPN1, IHO1, ETS1, GPD2, CASP4, FASTKD2, ADAR, DAGLB, PALM3, EPPK1, SNX25, CFAP20DC, EPS8L3, ACAA2, FAHD1, CABLES1, GAB3, CFAP97, TMEM132E, DYNLRB2, SS18L2, VPS37B, PTPN2, RAMAC, RUNX2,
DHX32, CHGA, FTCD, PLAA, ABHD11, POGLUT2, IGF2, SUGT1, PCLO, POU2AF3, SLC16A5, FBXO9, NOP10, GNG12, KLHL13, CDK2AP1, TPRG1L, WDR90, TMEM178B, TAGLN3, ERBB3, LGR4, GNPAT, EEF1E1-BLOC1S5, SH2B1,
SENP8, CFAP58, PARD6G, CHID1, SMUG1, SEC24A, ATG9A, RAP2A, SLC27A5, MSI1, MEF2A, OR8B8, TTLL13, ELP4, NVL, LRRC36, CEP120, TLK2, HARBI1, ANKS1B, GLIS2, STX3, CYB5D2, ZNF620, C8orf58,
SMAD3, PSG4, MATCAP2, ALS2, VPS13D, CFAP97D1, EPHA3, ZNF836, C22orf46P, GINS1, CEBPG, RPS6KC1, FILIP1, TUBD1, SLAIN2, YEATS4, C19orf12, GABRD, B3GAT3, IGLV1-36, HADHB, LYSET, RBMXL1, LINC02693, HOXC12,
TAX1BP3, NR0B1, IMMP1L, PCDH7, TRIM6-TRIM34, DLG1, SYN2, TMIGD2, IFI16, GRM2, BAALC, MAGEA10, TRAIP, ERLIN1, TMTC1, SNX16, CSPG4, COL11A2, LIPA, RAPGEF6, CDK6, ASNS, GCDH, HIVEP1, DUSP15,
CALD1, ROBO1, MAN2B2, BOLA1, DTWD1, MSX1, KLC3, PNMA1, CCNB3, BLTP3B, RPS6KA1, FOXH1, COX4I1, CELF1, BARX2, SPACA9, FAM169A, NOC3L, PNPLA3, SLC46A1, SLC20A1, GPR157, B3GNT9, NLRP12, CAMK1,
ANTKMT, SMC1A, SCP2, PRRC2B, PYGO2, PMP22, SPRED3, ZBTB26, CDKN2B, LLGL2, ALKBH5, CHKB, GTF2B, PIERCE1, SIRT7, RNF111, DOCK1, PACS2, CHIT1, ATP5MJ, BLTP1, PLEKHO2, CDH8, ACOT4, NETO2,
SNN, ZBTB7A, ZNF829, C6orf120, MUC1, OSBPL10, CC2D1B, ATOH8, PDCD6, STARD3, MPHOSPH6, BAG1, MAMDC4, GPRIN3, TBC1D20, TRIM8, DISP1, ST13, RAE1, FBXO7, SLC30A5, GNAQ, ZNF705A, ATPAF2, CNPPD1,
CCL15-CCL14, PPP1R12C, GTF2H5, MTERF1, ACAD9, CARNMT1, TMEM167A, PRR29, FREM2, ALX1, EDC4, FKBPL, FMN1, CNGB3, HSF2, SYNJ1, USP54, GNAT1, TIGD1, POLR1F, ARIH2, AKNAD1, ZFP37, SMIM1, ELF2,
PPP6R1, UNC45A, NMRK1, ZNF664, ZFAND2B, RFXANK, ATG9B, EML4, SPCS3, ATP6AP2, SLC35E2A, LAT2, RAD54B, OSBP2, PMF1, ASXL1, ASB1, UBXN6, THUMPD2, TLCD2, FAM120B, RAB27B, SEMA3G, MRPL24, ACBD4,
STXBP6, GFRA1, MAP3K8, CFAP96, PAXX, LRRC24, NEMF, SNTG1, GDF6, CGRRF1, TESC, DDB2, RCAN2, ARMC2, CALU, GAS2L1, WDFY1, EIF4A1, ARF6, FSTL4, PAPOLA, MTERF2, CREB3L2, LCA5, CXCL8,
KIF14, TLX1, MVB12A, ST7, CA12, ANKRD2, WDR83OS, SEPSECS, PPP1R13B, U2AF1L4, PRPSAP1, C1QBP, KCNIP4, RHOG, GSTO2, CAMTA2, SRSF4, STK35, PCSK6, IFNAR1, STMN1, TLCD4, PGBD4, PRDX3, TBX2,
STXBP5, TMEM63C, TRAV8-7, LBH, FAM177A1, FSD1L, SDHB, AKAP8, LOXL3, ZNHIT1, CD59, GPR39, PEX11A, PPM1G, MTMR2, ABHD14A, TANC1, OGDHL, RPP40, CIMIP2B, EBP, MT-ND6, SNUPN, ENTREP3, ILDR2,
NAB2, RHOA, SLC4A11, ZNF700, IGLV3-19, ACRBP, S1PR1, CRHR2, LARP6, WHRN, PNPLA5, TDRD10, PSKH2, BZW1, BAD, TUBA8, ADCK2, ZNF714, C2, EDN2, PDE6D, DPEP2, DCTPP1, CDIN1, RPL6,
GFI1, DDX60, TBC1D9B, SNX17, MTCL3, CD302, FUNDC2, GTF3C6, TTC21A, EXOC8, PEX7, RPS7, STRIP2, GLUD1, TGFB3, SLC9D1, PKDCC, ST8SIA4, MPV17L2, TMEM98, AP4M1, QPCTL, DTL, COL7A1, S100B,
SLC43A1, MTF1, SNAPC1, RNPC3, CLCN4, SCG5, IGF2BP1, TCF7L2, SEC61B, MRPL3, DENND10, PLCH1, DDX39B, DYRK1A, TRUB1, UBAC2, ASPNAT, ZNF117, USP45, HERPUD1, B3GALT6, MMRN1, LY6G5C, DOCK11, LSM8,
RPL38, USP48, LRWD1, POC1B-GALNT4, CD55, MED13, APBB3, ARRB1, SOX21, ZNF710, PHF1, SLC49A4, NECTIN3, GRIK4, COG7, MPG, GPSM2, VPS26B, XYLT2, SPECC1L, ANKRD20A8P, FAHD2A, UBE2V2, MIB2, ATL1,
MYNN, TEX10, ACP1, TARBP1, TENT5C, ATXN2L, PRMT9, SLC25A15, RTN4RL2, SLC22A4, PDZD2, PCSK2, SLC2A4RG, SRSF12, KCTD20, GRPEL2, RPL39, CARS2, LHX6, EWSR1, SMN1, YY1, POLR2A, GTF2F2, ZNF695,
BUD13, SKIL, TMEM120A, PURA, MED7, CD83, CNIH3, UBE2L6, TWIST2, KNTC1, VPS33B, DNAJC22, ITGB1, MFAP3L, KCNH3, SLC44A3, MT-CO3, LRP4, PRADC1, UFSP2, KAAG1, TLR1, BST1, MYC, SEMA3E,
CALHM3, FLYWCH1, TIA1, CNOT1, COCH, CHKB-CPT1B, COQ10B, USP42, RUSC2, NSD1, CNEP1R1, CARD8, CDC42EP1, ZNF256, FOXD1, PRPF38A, DAZAP2, RAB29, SIRT2, ZNF140, SPTB, FAXC, SNAPC5, SEC24C, CD70,
SLC9A8, ZNF155, TEX55, LARS1, KLLN, RPS16, TCEAL8, RNMT, FAT2, SNRPF, HRH1, CAMSAP1, BIRC2, DPY19L2, CCT3, MAPK6, FBXO22, SMPD4, KLHL32, C9orf72, DDX47, SBSPON, SIX2, PPP4R2, AHCYL2,
PKD2L2, BPNT1, MCRS1, ABHD10, RIPPLY3, XPO7, KLK10, PFKFB3, DEPDC5, NOL11, IQGAP3, SPARCL1, SFXN1, CHEK2, TMUB1, TJP3, GDAP1, BEND5, ANKRD20A4P, ZNF219, HSP90AB1, ATP5MF, SMCO4, KRT14, TMEM78,
NOL6, IGLJ1, AHI1, HNRNPLL, CHTOP, NCAPH2, GHR, DENND3, DRAP1, ZMAT2, NOL4L, ARHGAP29, WWOX, MMD, OPN3, KCNH5, GET1, BICC1, FBXO2, UBR3, ZNF74, ZNF234, PPP1R3G, FASTKD1, DPF2,
ACTG1, TECR, SLC35F3, MCM2, RNASET2, ZFP82, BEST1, DDX25, CX3CL1, DLX2, MESP1, STK10, C2CD2L, PCDHGB6, LOX, PKD2, KANSL1L, C5orf52, FAAH, KCNJ15, ZNF512B, EIF3M, NR3C2, PVALB, RILPL1,
CPPED1, SIRT1, MBOAT2, LSM5, GSTO1, CERS4, SNCB, DVL1, EIF2AK1, MRPS35, ZSCAN25, WDHD1, MAD1L1, WDR37, EGR2, EFCAB12, BCAS4, HECTD4, ODAD3, FOXG1, MLLT3, POLE, TMEM109, PARP9, HPS4,
TYW2, SLC12A9, PANO1, VTN, FGD1, RECQL, CDK10, BTN3A1, LY6E, SMAD2, VAPB, HNRNPH1, CAST, ZFP36L2, CASTOR3P, SNU13, HSPG2, PARVA, CBX4, AKAP5, POLD4, GORASP2, KIF26B, SRCIN1, HELT,
GID8, AKAP8L, KCTD6, RBPMS2, BDNF, H2AC14, PPP5C, PTPN13, ZNF350, WDR53, VMA12, PLCB2, EIF3F, ZNF513, STIMATE-MUSTN1, LRP2BP, CACNB4, H3C1, NHLRC1, TBPL1, UBXN8, MAVS, TMTC4, MARK1, CHD2,
COQ9, RPGRIP1, SHROOM3, C1RL, CBFA2T2, PCED1A, FBXW9, ALG1, UBR5, HSD11B1L, RABL2B, RECK, P4HA2, TPH2, CST3, MAT2B, CNIH4, BET1L, ACBD3, MAPK10, IMMP2L, MED26, M1AP, MLPH, PCDH8,
FBXL7, RUNDC3B, ECM1, TMEM61, ZNF136, UTP23, RPL36A-HNRNPH2, MAFB, ATP6V1E1, AQP11, RELT, TFCP2L1, SLX4IP, BTNL9, CANX, CFAP46, APEH, DUSP7, STK38, DIO2, SEPTIN2, PGAP4, TSEN34, TAPBPL, DDIT4L,
ZNF799, NDC80, PDE7B, OR9G1, GPHRA, DAND5, MRPS7, CENPW, GLTP, CCHCR1, ZC4H2, ADGRA3, TNFSF4, KIF27, BNC2, COMT, SDHAF2, SETX, IDI1, ENDOU, C19orf84, SLC1A5, NLRP14, DSP, NTNG2,
CDC7, FAM135A, ECT2, PMEL, TSKU, TAF7, SNAI3, DPY19L1, ULK1, DEAF1, RUNX3, JPH4, LOC112694756, NCLN, TMEM187, GPS1, GNAI3, PCGF2, HSD17B14, PGBD3, LRR1, ZNF146, COX6A1, CDK12, VAMP3,
LCTL, CAVIN2, PARP16, ITGA1, ZNF835, LGALS8, TRAJ54, MVD, MUTYH, ATF6B, ANAPC7, EIF5B, UHRF1, NAA20, SH3KBP1, CACNA1S, NEK5, IFIT1, MPPE1, POLR1H, AGER, TMEM64, IGDCC4, NSMF, HOGA1,
PTTG1IP, ADNP2, ZNRF2, CACNA2D1, PLA2R1, C15orf62, LIMCH1, ARHGEF3, JAM2, HOXB5, EPS15, KCNJ3, PHKA1, CCDC125, LGI4, ICAM4, LPIN1, TSC22D2, BCS1L, TRMT112, TMEM70, TCN2, SUGCT, NDUFAF6, KCTD15,
TMOD2, TXN, CCDC7, SLC5A6, KLHL23, RIMS1, FOXP2, BANP, CREB1, PPIB, LYSMD3, FKBP1A, SOBP, THTPA, WDR82, TRMT1, CPAMD8, SEM1, FAHD2B, GNG8, FAIM, MKI67, TMOD1, LMF2, MYH14,
PALM, FNDC1, PRKCSH, INSRR, ERCC4, EVA1C, LAMP1, PDPN, UQCC2, ZNF321P, KIFAP3, AKT1S1, FBXO48, UBA5, ANO7, CCDC141, C5AR1, CCNDBP1, RILPL2, MRPS25, WDR47, UAP1, L2HGDH, ALG11, GOLGA8B,
DYRK1B, CDK5RAP1, PDIA3, UQCR11, KRT6B, MKRN1, RUVBL1, ATP5ME, CCP110, ARSL, DUSP6, CD58, ABI3BP, ATP5MC3, SLC25A36, KATNB1, KDM8, DLAT, FNBP1, NTN5, SMIM10L1, PARD6B, TOMM70, PTPRJ, MAP7D3,
TRAT1, SAMD15, ZNF461, MBNL1, FEZF2, ARVCF, AMPD2, TBCB, CRY1, STAT5A, ATRNL1, ATP6V0C, PSMC3IP, CPT1A, CS, DLG2, KHSRP, TSEN15, CAMLG, SLC13A3, FAM110A, SHMT2, TIPE2, DMWD, EVC,
TTLL11, RPS6KB1, CFAP77, SFRP4, IMPDH2, MRPS27, FKBP11, CHST12, PTPN11, SNX24, EIF4E1B, PDK3, ZC3HC1, DCAF4, C2CD3, KIAA0513, DDX42, DOCK6, MSH2, CPSF2, NR2F6, BASP1, C6orf89, DALRD3, PFDN4,
AKR7A2, RXFP4, ATL3, RSPH1, TIAL1, NEURL3, BPTF, CYBA, CTNNA2, ODC1, EIF4G1, PCED1B, TCEAL3, GNAO1, PIGU, LTBP4, STK38L, DCP2, QRSL1, RIOX2, RXFP1, GPATCH2, ASCC2, ETV5, RPS13,
TRAM2, CSTA, SLC40A1, CDH26, PBX3, BST2, PTPRH, MT1F, HMGCR, ZDHHC20, PLEKHA3, DDX3Y, NKX1-2, GPX4, ORC3, RBX1, FABP3, SLC25A43, RADX, RGS4, TUT4, NOTCH2NLA, FDXACB1, USF2, TIAM1,
GNB4, NIPAL2, RIBC2, PRND, CNOT10, RIMS2, RNASEH2A, TRAM1, PKMYT1, ZRANB2, LRRC52, HECTD2, MOSPD3, PLA1A, MMP17, LAMA4, EML3, PMPCB, TEX22, NDUFB5, MIR9-1HG, ZNF717, SIGLEC15, WWP1, R3HCC1,
HNRNPF, GPKOW, HEATR5A, VWC2L, THBD, NPR1, BOLA3, PLPP7, ASPHD1, HOXC9, MCAT, PANK1, CHORDC1, MTPN, LDOC1, PRRG3, STC2, AFAP1, KPLCE, DLG4, RINL, APH1A, ANKRD7, MGAT4C, PAIP2B,
PFDN6, AARSD1, ALDH4A1, CNOT6L, ZNF385B, FRAT2, NTF3, GNG7, SRP68, GEM, UPK3BL1, ZNF569, DFFB, SV2A, ENO4, SPOPL, PRPF8, NPC1, NMD3, PDE4B, ZC3H7B, ANAPC16, ESAM, SAC3D1, NAV2,
AKR1D1, RNF6, PCSK7, UFC1, CD40, TRPS1, SLFN13, FKBP2, CDC50A, GRPR, GTPBP8, SYNJ2BP-COX16, SIM2, TMEM254, GNAL, TAP1, MANSC1, RTKN, FBXO31, SRGAP3, SLC25A33, ZNF263, KLK13, XRCC6, RCN1,
SRL, ARL4D, GCNT2, PATZ1, PAXBP1, IBTK, SPACA5, A4GALT, KLHDC10, SULT1B1, HDHD5, CLTC, APPL1, SLC25A14, LRRC58, SORT1, XDH, FZD7, MAGEA12, MACROH2A1, UBE2G2, ATM, CPA6, GRINA, ZBBX,
PRDM5, KDSR, PDCD4, BET1, IDH3G, CYP17A1, CNNM3, TRPV6, GIGYF1, SETD1B, PRKCI, ANO6, TRMT10A, MRPL33, KIAA1143, ABT1, IGFBP5, EPB41L3, ARMCX3, CDH7, ACTN4, TMEM94, SNAI1, PRRG1, PPP2R1B,
PCDHGA6, ANKS1A, FAM90A1, ARIH2OS, SEC13, JCHAIN, EIF3A, ADPRHL1, MRPL12, FIMP1, RNF38, TDP2, IQCF1, COMMD6, FXR1, CCDC66, TSPAN16, SUPT6H, UNC119B, ZNF609, TKFC, SRRT, MTF2, CALCRL, EP400,
SLIT3, PLAC9, KLHDC8B, POLR3K, RRAGA, THAP10, UBE2K, NCBP2L, WWTR1, CHST15, SAP30BP, EEF1D, SORBS2, CASP3, CLIP1, MTR, PHF19, ATPAF1, RBM38, ZDHHC6, TSR1, EEPD1, PPID, GOLM2, SMARCAL1,
SORD, BCO2, CHSY3, DDX54, ZNF10, CMPK1, HTR3A, ZNF384, DNAAF8, EPC2, BCL2L11, LAGE3, ARF1, SCAF1, UAP1L1, SRPRA, ARL6IP1, KLF15, ATF3, KLC1, SRP14, CRMP1, FCGRT, RPL31, CORO2B,
MAK16, SEC11C, ZNF800, SLC44A1, AP1M2, LOC102723971, CLPTM1, PCDHB1, RASSF3, GRAMD4, ZNF805, PROCA1, ATP2A3, TEX19, GDAP1L1, MTG1, FARSA, HEATR5B, ARMH4, NEK9, TAF1A, DYNC2I1, CMA1, GTPBP1, TM7SF3,
ADGRB3, THNSL2, TASOR, FAM241A, ADARB1, PMEPA1, PWWP2A, MGARP, LRP2, ATP6V1A, EMP3, PCDHA10, KDELR2, AP5S1, ZNF91, MCOLN3, CAND2, ATN1, CALR, GPC6, CCDC126, APBA1, MICOS10-NBL1, TTL, DHRS4L2,
SLC39A1, SPATA13, RBP7, PDGFRL, IPMK, SDHC, IPO8, FXYD3, DNAI7, GATM, SDE2, EXOSC5, HTR5A, NCEH1, MRPL40, SLC35A4, LRRC14, ARMC7, TRIM62, RASSF1, ZBTB3, TEN1, NFYC, FKBP9, FOXJ1,
EPN3, C1orf50, ZNF600, GFPT2, ZNF587B, PRPF4, GNB1L, LRRC4B, CDC37L1, HSPA13, PRR7, ACAT1, NHP2, INHBA, NEK8, C9orf40, RPA1, CD53, CRLS1, HEG1, ARL16, NUMB, GRAMD1B, ZNF266, RNF227,
LRP1, PGS1, DDX55, TXNL4A, ABHD12, RSRC2, MPHOSPH10, DHX15, LRP5L, AGRN, CC2D2B, PRSS51, MORN5, TMEM37, DIO1, CNNM4, APOA2, VBP1, GFY, CNTN2, PITPNM3, ZNF585B, PUM1, BCKDHA, FRS3,
CASP7, PHF5A, CDYL, ENDOD1, GABRQ, TNPO1, CNIH2, RNF182, LMNA, SDSL, CTF1, ZNF582, RRP9, PIGC, CEACAM7, MAGEF1, SLC25A3, SPAG4, SUSD1, HAUS6, ADAT2, SYTL3, PDS5B, RPRML, SLC25A19,
CALM1, CREBBP, SMG9, RSPH3, RPS28, DOP1A, HSF2BP, IQSEC3, USP2, CEP85, COL3A1, RTN2, BCAP29, TXNDC11, KLHL17, RPL27A, RTBDN, ATG2A, OTUB1, ACAA1, DCAF1, PSMB6, PEX5L, TFDP1, MYO3A,
TNRC6B, UPP1, RXFP3, GLMN, EXOSC2, GINS4, ZMYND8, TRIM46, TBC1D1, LSM1, MBNL3, SH2D4A, SYNC, HIF1A, BARD1, HMGCS2, EMC2, EDEM2, PBX4, LRRC8A, ZSCAN18, CELF2, LMBR1L, TAF2, TMEM67,
ZNF793, RECQL5, ZNF16, H2AC6, ITGB4, IRF7, ZFTA, SLC9A7, ARAP2, CSTF2T, BAHCC1, RABL6, NAIF1, DSCC1, IRF2BP1, ANAPC1, LIF, ACTB, RBMX, CSF1, FGF8, SLC66A1LP, SETD2, SAMD13, STARD3NL,
WNT7A, UTP3, HOXB9, PPP2R5E, RNF151, LAMTOR5, EIF2S3, CFAP53, ABHD13, CLNS1A, MAD2L1, HINT1, MED31, SUMO3, SYT16, DBP, PTPRB, PUF60, FANCG, ZNF655, MCCC1, TRMT44, MAGIX, BMPR1A, CYP27A1,
AQP1, HAUS4, TEX9, C4orf36, ZNF514, L3HYPDH, EIF2A, RNF170, KCNAB3, FRK, ACKR2, ARID5B, ZNF404, TYSND1, FKBP5, TMEM9B, SLC35E4, STRN, DEF8, UBASH3B, ADK, PARS2, LPCAT1, TMX4, SPATS2,
FADS2, CEP57L1, SHISA8, TICAM1, ARHGAP23, NPC2, PRR16, ADCK1, MIS18BP1, SP4, AKR1B1, SMPD3, P2RY1, MOB4, SPIRE2, MICAL1, KCMF1, CFL1, MYL5, C6orf118, COL12A1, FANCE, ZNF584, BMF, THEM4,
ZNF365, STAG3, CATIP, TMTC2, AKAP12, FCHSD1, PDP1, LRRTM1, SARS2, PIKFYVE, SLCO5A1, MDP1, ITGA8, NUDT2, CNIH1, FAM217B, TMEM275, MAP3K9, STIM2, ZNF525, DAPK3, CD34, HACL2, SLC39A9, IMP3,
DOC2B, PQBP1, NEUROD1, VCAN, AHSA2P, RCN2, ARSB, TAX1BP1, METTL22, ASTE1, THAP12, GPHN, COL18A1, C10orf67, G6PC3, LMOD1, VPS11, ASXL3, WSCD1, RRP15, OTOP2, WDFY3, CDC27, ZNF181, LZIC,
TNS1, HOXB2, NEDD4L, SREBF2, CLDN16, PROSER3, ARL17A, PARP14, RPP14, UFL1, NUP107, BEX1, FMC1, PRMT5, TP53I3, ZFPM2, LDAF1, ANO3, ZNF7, SH3BGRL2, NECAP1, YTHDF1, NFKBIE, MEST, TIGD5,
CHUK, TM9SF2, TBC1D19, CEP85L, IMP4, CDC42BPB, UBTF, ZNF77, MAP3K7CL, IGF1R, EIF4G2, EP300, HEBP1, DCAF15, WNT5B, PSMB1, PTP4A2, PTMA, CAP1, KLHL27, DIAPH3, ZNF567, SCO2, UBE2A, CACNA2D4,
TMEM201, BRME1, SPAST, NUP188, MRS2, RFK, FMNL3, ENHO, SNX19, TOM1L1, GABPB1, HESX1, GCH1, ACADVL, HOXD10, NFKB2, CAB39L, IL7R, PROSER2, THSD1, SELENOS, PSEN1, ITGA4, MTMR8, SUN2,
PPIG, ELANE, HCN2, MED6, PABIR2, RBBP9, CAMK2G, SPAG9, HTR7, MCMDC2, KHK, RAD9A, CCDC127, PNMA8A, EEF1E1, RB1, BTD, FCHSD2, MYDGF, KRTAP4-6, LHX1, RPAIN, DCTN3, FAM131B, S1PR2,
CFAP54, ATP6V1E2, ZNF770, BIRC3, CELF6, SDCBP2, IMPA1, ZNF160, ASPH, ZNF417, OSBPL6, C1GALT1C1, AMN1, TMEM39B, AKTIP, ZNF133, CENPL, CDR2, ZNF593, PRICKLE2, FDFT1, KIFC2, SLC39A7, CKLF-CMTM1, MDS2,
PCDHB16, STK32C, COPZ2, IGHMBP2, CRYBA2, ERH, CCDC80, SGO1, B4GALT4, CPT1C, ENY2, NBPF11, SYT5, URGCP-MRPS24, CXADR, URI1, ST3GAL3, GOLT1B, RALA, INHBB, RSF1, AUH, PALS1, PPP1R16A, ZSWIM5,
MAP3K4, SLC38A12, COBLL1, CARINH, BCAT2, ATP6V1C1, MROH5, LRP11, PPARA, PIK3CD, CCDC117, RASA3, TENM2, ERN1, PLD5, FAM219A, ZSCAN20, CHCHD10, TMEM263, CCDC140, ABHD2, DIRAS2, CEP104, PRAF2, SIRPA,
SELENOF, DMXL1, MFAP2, NXT2, SLC35D4, MARCHF6, PCDH18, HMGA1, ZNF511-PRAP1, ESYT1, YPEL1, RPLP1, SMARCB1, ACY3, PDCD1, TCF3, ARPC3, PUS7, JAK2, ARPP19, UBE2D1, PGM2, SLC39A11, ADAMTS12, GOLT1A,
TBL1X, MCM9, SUCLG1, CUL2, ZNF207, PKP4, NDUFAF1, ALK, PGAP3, MAPK8IP1, CEBPA, ZNF394, PEX12, FCF1, JAG2, CNPY3, EN2, BLNK, HEXIM2, SPRYD7, HTR3D, EGLN3, COL5A3, RPL34, SLC2A8,
ISL2, HSD17B1, EPB41L2, GPATCH11, OCEL1, CYP4V2, LUZP1, ANXA1, ATP1B2, SNRPG, LRRCC1, PYM1, ZNF69, SETMAR, APIP, RIF1, GSPT1, CLDN1, ATG12, MTURN, PIMREG, MALT1, YJU2, PHOSPHO1, NDUFB8,
NOP2, CPA4, CLCN2, GLDN, TBC1D2, FZD5, GSTCD, RRP8, RC3H2, TMEM63A, MPZL3, PSMD7, NKX6-1, AP1M1, ROBO2, SORBS3, COX19, FCGR2A, SIRT6, ORC2, OVCA2, SGMS2, WDR54, WASHC3, CTDSPL,
GLCE, FBXW4, ADRA1D, CYB561A3, RIPPLY2, ST7L, WDR44, YPEL5, SCNN1G, HAPLN2, TBP, DOK1, RAD51, SYTL4, RUFY4, ANKRD63, ALCAM, MRNIP, LUZP2, B3GLCT, SSX2IP, PDPR, MICOS10, IFI27, DYM,
AQP7, BORA, TRIO, TOMM20L, HNRNPU, ZNF232, VARS1, VPS37A, EGFLAM, DCAF16, CLDND1, IFI44L, NGFR, DHODH, AMDHD2, NUDC, CTNNB1, USP4, GPSM3, TNFRSF19, SPRING, MCUB, TTLL3, PAK1, GPD1L,
TTF2, RTN3, MPHOSPH9, DHX30, TIPE3, IRF1, FADD, PAFAH1B2, MRPS33, NUBP2, SERPINI1, KIF17, SMTNL2, RRAS, TBK1, MOB3A, ANKRD22, MOB3C, PTPRO, KIAA2013, LCMT1, FZD6, SH2D7, FOXF1, GPATCH2L,
SMAD7, UBE2Z, PEX14, LIFR, NRN1, RANBP3, PEX11B, MTTP, IL34, FBXW11, CHMP4C, ARHGEF17, GPR78, SRRD, LNPK, GPR137C, MFSD12, CNOT6, PDGFB, AHDC1, PRRG2, REEP3, TIMM50, HCFC1R1, ZNF555,
CHCT1, PIEZO1, PRPF31, ZCCHC9, MTRFR, IMPG1, NDUFB2, SLCO3A1, PHAF1, NUDT12, ZNF672, KIF21A, MARVELD1, DDN, CHPT1, TMEM204, CEP20, SMAP2, RHOB, NECTIN4, KHDRBS1, ENTPD5, TANGO2, DNAJC9, RNFT2,
CCNYL1, ZBED8, ENO2, CMTR2, ASB5, PSME1, AKIP1, FOLR3, FAM111A, ANKRD53, ABHD4, EIF4E2, ADAM10, NSUN5, PRRX1, SMPD1, FXYD6, OTUD1, TGM2, FOXP4, EHBP1, PIAS2, IDS, NUAK2, CLMP,
STT3B, GLIPR1L1, SRPX, CFAP74, KIZ, GBP1, ZNF460, PCYT2, MRPS16, UNC5C, ZC3H12C, POU2F1, TMEM237, CEP152, C5orf63, CFAP36, PHF12, SLFN12L, GPATCH3, TMEM14A, FGF22, KIT, TOMM40, LPCAT3, NEDD4,
CSTF3, MROH6, OIP5, ACP5, EFCAB7, DENND6B, TCOF1, EDRF1, FBXO33, NDFIP1, UBA7, PPP2R3C, POM121, SBNO2, NOL9, FCHO1, SP2, COX6B1, MLST8, CXXC4, MTSS1, TEX48, SLX9, ZKSCAN7, HAAO,
DHRSX, ZNF623, BATF3, FOS, CIART, ATRX, SCARB2, SCAF11, SLC25A45, PRKAR2B, MRPL46, NSMCE1, ZNF414, FAM184A, ZNF260, TACC2, CADPS, ZNF12, MLEC, TIAM2, CCDC51, MIMS1, DRC10, RNF24, ITPR1,
AKT2, FSTL1, PRICKLE3, THSD8, KAT14, SIMC1, ATP6V0A1, POLR2J3, PTP4A1, ZNF213, FZD8, ADGRL4, GRIN2A, NABP1, TMEM121B, GAS2, PSMG2, RSU1, MKNK2, SENP1, NBEAL1, MBTPS2, GFUS, PARP12, PUDP,
CYBRD1, SMIM11, RHBDL2, PEA15, MAB21L4, CTNNA1, RARRES1, FOXD3, TEC, SOS2, TRMT11, TDP1, ARPC1A, SANBR, EEA1, RAD21L1, SLC35B2, TAS1R1, AFP, SKA2, ANXA3, YIPF7, B9D1, NPW, ZNF699,
CCDC74A, CLCN7, LRATD2, ISG20, ZNF440, CTDSP2, SHOC2, RPS12, EVA1A, UBE2E1, TRIP12, MKRN2, UFD1, STUB1, ZNF337, ZNF446, H2BC18, HEXA, IKZF2, NSL1, PLPP5, CALHM6, EZR, ZNF449, PABPC4,
ASB6, SPATA4, LIPT1, EFHC1, FXR2, PLPP1, TSPYL5, GGACT, SNX22, CTSZ, MAPK1, CLDN12, GTF2I, LAMTOR1, CEP128, SLC35F2, CMSS1, ITGA7, FGF7, AMER2, EXOC6, VIM, PHETA1, B4GALNT3, PCOLCE,
LTV1, CATSPERG, PCYT1B, INO80B-WBP1, LYPD6, CP, MMAA, COL5A1, CAPN7, ADAMTSL5, PSMD12, VWA2, FNBP4, TMEM9, NCAPH, CENPP, TET1, SEC61A2, MAP3K10, C9orf85, H2BC5, SURF4, AP1G2, ZNF791, RFX8,
NUDT6, OLA1, AKNA, ORMDL2, ANKDD1B, TMEM141, POT1, MRPL18, TRAF3, PLCG1, POLD3, SLC75A1, MBD3L1, CSNK1E, HCST, CLCN3, POLR3E, RTL8C, LAMC2, TTLL9, GPR180, F13A1, MGME1, IP6K1, LMNTD2,
ODAD1, OR4E2, PAK6, HOXA13, PBX1, CDH2, PCNT, IZUMO1, MFSD1, SPDL1, HGS, NSUN2, RREB1, CHMP2A, TXNL1, NUP205, TMEM45A, CRIP1, WDR73, PTPRK, CLBA1, USP47, PHPT1, MRPL34, RNF10,
ZNF785, ABLIM1, HLA-C, COPA, HSPA5, TIMP3, PSMD5, FAF1, FOXO1, EFNA3, TTC31, NFATC4, HOMER1, TBC1D22B, GFI1B, PCMTD2, ZBTB17, HSPBAP1, ZNF492, SH3BP5, C17orf113, ROPN1L, SELL, ITSN2, NYAP1,
PMM1, CLSPN, FAM156A, KLHL21, STK25, ATP5MG, MTHFD2, FAM47E, XPNPEP1, ZNF843, RAD23B, ABCD1, TMEM255A, KATNIP, CSPP1, DIAPH2, IL31RA, PATL2, CDAN1, LRRC46, TMEM43, AK3, TBC1D10B, LZTS3, TMEM208,
XPO5, NOX5, UBR4, SIDT1, HCFC2, GBGT1, C11orf96, MEGF9, TUBGCP5, SEMA3B, ZNF587, FBXW2, HMGN2, ABCA4, HDGFL2, TSEN2, RWDD3, NDUFS6, ATF5, ZNF415, SHC3, CHLSN, RBM17, CWC27, HSD17B6,
ARRDC1, NEDD9, RPEL1, PPP1R14B, MAP7, SVBP, MAST1, S100PBP, PDE3A, TMED2, PHAX, TRIM16, TIGD3, ALDH9A1, PAQR9, HDGF, FBXO28, DXO, CHST9, C3, MMP28, DHRS7C, NPNT, APEX2, PRTN3,
CDK8, PIGN, IL11RA, ARHGEF11, MMP16, CIDEC, RPL36AL, ZNF682, IDH2, MTMR14, FAM13A, EFCAB6, ZBED3, CASP1, ATP5IF1, ACADM, CHIC2, ZDHHC14, NKAIN3, MTAP, H2BC12, SMURF2, SPIN4, SAFB, CSRNP3,
SDC2, RNF26, TRAF3IP2, KIF1A, MGAT5, WDR3, RFX1, POP1, P2RX6, PRRC2A, COPS7A, SNX8, S100A16, MRPL35, NFKBIA, CTHRC1, LRIG2, ZFP90, MOB3B, FSCN1, SARNP, SGPL1, SCRN1, ZNF724, JDP2,
IPCEF1, KLHL25, PKM, TCF25, PPP1CB, SNRPA, SNAP29, EPRS1, ANXA8L1, SMARCA2, GTF2H4, MST1, DMPK, STUM, CHCHD4, RPLP2, SMIM11B, GPN3, MXD4, RBFA, B2M, AXDND1, FBLL1, TMEM139, CCDC186,
DNAJC12, AP3M2, CTDNEP1, NABP2, TRAC, SF3B1, ATG4D, ZNF254, ODAD2, JPH1, UBE2E2, SAMD12, KCNG1, RGS16, TTC9, ZBTB21, GCC2, WFDC2, TRIML2, ZNF512, USP9X, LSM4, SLC35G6, IMPDH1, TRAJ6,
XKR6, SUFU, PPP2R3A, CXorf38, IFT38, DPP7, GLRX, ARV1, PPCDC, IPPK, EIF3G, MAML1, HMGCS1, UBE2Q2, HSPBP1, TRGV4, TSPAN18, MAGEA4, KLHL42, ABCB4, NTPCR, P4HA1, QDPR, SCN9A, ATP7B,
SLC2A1, FAM204A, EXOC5, KLK4, BID, ARID1B, BCL2L1, ENPP5, TATDN3, HROB, PLEKHA7, TCAP, ARSG, NCAPD2, HNRNPA2B1, BTG4, PTPRS, FN3KRP, ZNF423, CARD16, SLC66A3, NUP62CL, ARPC5, TYMP, ING4,
FBXO3, INTS6L, UTP20, METAP1, PCDHGB1, KDM4D, HMBOX1, MRPL13, MRPL57, DDX60L, HSPD1, KCNA1, VPS35L, TSPAN4, FUZ, LEFTY2, THAP7, MRPS24, ZNF507, TRAPPC14, PCIF1, CDK9, RRP36, HSPB1, CALY,
TTYH2, IFIT2, SLC4A3, DCDC2B, SLC22A17, CEBPB, CTSB, TRPT1, GMEB1, NT5C3A, ENPP2, TMEM230, COIL, TCEAL1, ISM1, CEMIP, TTC23, PTPN6, AGO3, NOP53, ZNF670-ZNF695, MRPS10, MATK, PLAGL1, NT5DC2,
CES5A, ZFYVE19, ZFHX3, ROR1, CEACAM21, ARL13B, FAM78B, C11orf24, CPSF4L, RAB18, CLPS, WDR41, DPH2, RAD54L2, EDF1, HLA-DPB1, CPA1, TLR5, NPM1, LEMD3, EPM2A, RRAD, SEC22C, LATS1, ILK,
H4C1, CCDC196, TSFM, NUDT4B, SARS1, INTS10, LLGL1, CYB5B, PPP4R4, PCID2, INTS2, AARS1, INO80C, CALM2, SEMA3A, BMP3, CEP83, FKBP1B, SOD1, TASOR2, NTS, ARMC1, SPEF1, MRPL9, PPP1R14D,
SLC8A3, MEIOSIN, DFFA, TMEM151A, IDH3A, DNMT1, ABCA5, DUSP10, TRMT10B, PCLAF, PRMT2IP, RHCG, TRGV9, PCK1, BTBD7, ETNK1, ATG16L1, CTNND2, IRF2BP2, ODR4, MEI1, GTF2E2, APOO, CLCN6, VTA1,
MED11, USP19, KISS1R, ZNF438, CSRNP1, MN1, PDE12, TDRKH, PHACTR2, HTR1D, MTFP1, MTNAP1, MAP2K6, CGAS, WDR43, FAM13C, DROSHA, TRAPPC2B, COA5, RNF139, ZFP62, C9orf43, FEZ2, AANAT, POLQ,
CLINT1, GFRA3, NFRKB, PHF20L1, PIF1, ACADSB, DSE, CDK3, CCL27, LIAS, USF3, FAM234B, WASHC2C, WDR70, SCARF2, TICRR, ZNF48, CNTN4, HGSNAT, MEPCE, SLC18B1, TM9SF1, NANOS1, STEAP4, CRAT,
COA6, GADD45B, TMEM243, SSU72, BLOC1S6, LANCL1, SAXO6, TMEM71, PYGL, KIFC3, LMNB2, CCN3, PRTG, CNTNAP2, FICD, LDHD, ADCY9, TMEM222, TMEM143, GNE, ADGRA2, FBXO16, SPHK2, HERC4, AFTPH,
LSR, HUS1, BIN3, CARMIL3, LCK, TMEM132B, SASS6, JOSD1, NT5E, HAVCR2, PIGS, SERPINE1, DPCD, NNMT, YKT6, C6orf52, MYL3, PLXDC2, TMEM185B, LRFN5, BCL3, CDIPT, RABGAP1L, DNAJC6, SLC68A1,
ZSCAN31, ZNF502, RAB11FIP5, TMPRSS15, ARFGAP1, PISD, ZXDC, AIFM2, GPC2, PI4KB, SLC27A1, NOP9, SNAP25, RSL1D1, NUCKS1, WIPI2, ADM, PKIG, LEPROT, RASA1, PRDM9, CHRNA1, GDI2, RASGRP3, MOCS1,
SACK1G, ZBTB14, ARHGEF2, RPL11, DNAJA4, DYNLL1, SLC2A13, PEX26, TFCP2, GPAT4, ZNF736, KIN, SEMA4B, ENC1, NIPSNAP2, MARK2, SNAPC4, TOMM34, TIMM22, PAAT, EXOSC6, SCML1, ARMC8, AURKB, FUT4,
TRIB2, FUT8, ZNF331, TAMALIN, ATP7A, CACNG8, NEDD1, WFIKKN1, EXD2, OCRL, VASH1, PRXL2C, KIAA0319, PPEF1, ZNF782, CCNT2, NPLOC4, POP7, MCM3, IL6, NFIL3, RHOD, TRDN, CDK11A, OAS1,
IL9, SLC30A9, MRPL36, PDGFRB, WDR33, ANK3, YIF1B, DNAL1, KANSL2, NDFIP2, SLC27A6, CAGE1, FNBP1L, SPTBN2, RCBTB1, IGLV7-46, MSI2, CLTCL1, SLC1A1, GNA11, ASNSD1, PRMT6, ALKBH4, GGCX, ZNG1E,
TMEM44, MYLK, PDE8B, YWHAQ, RARA, SAXO5, RHBDL1, DPF1, TACC1, FGFRL1, ZNHIT3, SLC17A5, CMC1, INTS11, GPALPP1, CNBP, HLTF, DHX29, ETFB, SLC48A1, MRPS17, OAF, CWC25, FRMD4A, PYGB,
NEK11, CDS2, TRMT9B, DGKZ, MAP3K7, KLF5, FBXW8, ZNF696, SGK3, PDZD11, CHL1, RMND5A, SHB, HOMER2, TIMM8B, SELENOV, EZH1, SPACA6, CCDC92, POLR3C, AREG, RCOR2, RIPK2, PRKDC, GPR6,
CALHM4, E2F5, RCSD1, PSG8, MSX2, MICB, MELK, BMAL1, USPL1, PRKAG2, MKX, RPAP1, STAC, ZNF674, NKTR, NMUR1, NALCN, DDX52, OCIAD2, TBC1D2B, C17orf75, CD63, C1orf56, TRNT1, SLC15A2,
TBC1D13, ING3, SAMTOR, PFKFB1, UBE2G1, POLR2F, INPPL1, ERICH1, EHMT1, RUBCN, ANGEL1, NR4A1, LGALS3BP, INSM1, RABGAP1, TMEM219, KANSL1, TXNL4B, HIBCH, ANGPTL2, ZNF629, LDLRAD3, PUS3, ZNF701, PPT1,
ETFA, RHOBTB3, TESK2, OSR2, NGRN, NPPC, LIG4, SPG21, CYYR1, IFITM2, LYPLA1, FANCM, KLHDC1, BCL10, IL32, TMEM214, EFHD2, SSH3, THAP2, TMEM221, FEN1, MRGBP, CD33, SUB1, VAT1L,
ASB8, ZNF563, TRIM33, GMNC, SEC22A, PEPD, SNX32, ORAI3, FAM149B1, UTP14A, DHX57, AHCTF1, CENPM, ZSWIM6, CEP135, PABIR1, PCOLCE2, STAT2, RAB3GAP1, DOCK4, GOT1, C10orf143, MEIS3, USP17L24, GLYCTK,
CCDC9B, CAP2, SESN2, ATAD2B, GABARAP, PDE7A, EGFR, PIN1, CHPF2, NEURL1B, MEX3B, AVPR2, TMC4, ESD, YAE1, PHF24, ZNF792, PRRC2C, WASHC5, NAMPT, IL17RD, TEDC1, EHBP1L1, MAGOHB, SEMA3F,
HOXC10, WARS2, TRIM58, GRIFIN, TGDS, SENP3-EIF4A1, PLEKHG1, DERPC, ZNF432, NAGLU, IQCK, PSMA6, FZD3, PIK3CA, FEZF1, PLEKHA2, ECI2, LAD1, PET100, LRP3, MCEE, RDH10, RPS18, CCN2, RHOC,
PIGQ, ERVK3-1, THNSL1, DNAH6, SCRIB, DET1, GLO1, MPP1, PRPF6, REPIN1, TP53I11, H6PD, ST20, POLK, RNF40, GNS, ZNF177, EMILIN2, TNKS, RBM6, LRCH3, ZNF57, C3orf70, MTA3, ZC3H7A,
EIF2D, SH3GLB1, NSA2, FAM182B, GDPGP1, ATP8A1, TXNDC5, COQ8B, PNRC2, NDST4, TBC1D25, TTLL5, ERI1, TDRD12, DEPTOR, EMID1, RPS27, ZDBF2, LMAN2, AQP5, DICER1, WIZ, CTSW, TRPM4, ITGA3,
MARS2, TSNAX-DISC1, PTPDC1, SPG7, ZNF100, PCBD2, NSMCE2, SLC2A3, HCN3, THUMPD3, CFAP68, TFAM, KCTD11, SOCS4, ACYP1, CAPN15, FAP, CDCA4, PNPLA7, SPR, KCNMB3, ACSL3, SNX10, RGS14, OLFM2,
RPS4Y1, RILP, STX11, MDGA2, RFX3, JPT2, ATL2, UHRF2, CADPS2, CCDC71, CPOX, ASIC1, RBIS, TAF4B, XRN2, FASTKD3, SMIM8, CCDC150, ITPRIPL1, MAP1B, MERTK, ANKUB1, ARL2, TDRD3, BCL11B,
GON4L, ALG13, CSF2RA, RBCK1, CCN5, RNF216, ATP6V0A2, OGFRL1

Transcription factor: BRD2 (bromodomain containing 2)
